Organism: Xenopus laevis
Source: Gene Ontology annotations
Aspect: biological process
Evidence codes: IEA electronic annotation

Genes annotated directly: acts upstream of or within, IEA (5):
- ap3d1.L (adaptor related protein complex 3 subunit delta 1 L homeolog)
- ap3d1.S (adaptor related protein complex 3 subunit delta 1 S homeolog)
- igf2r.L (insulin like growth factor 2 receptor L homeolog)
- vps53.L (VPS53 GARP complex subunit L homeolog)
- vps53.S (VPS53 GARP complex subunit S homeolog)

Further genes annotated to more specific terms (7):
- m6pr.L (mannose-6-phosphate receptor (cation dependent) L homeolog)
- hook2.L (hook microtubule-tethering protein 2 L homeolog)
- vcp.S (valosin containing protein S homeolog)
- aktip.L (AKT interacting protein L homeolog)
- aktip.S (AKT interacting protein S homeolog)
- hook3.S (hook microtubule-tethering protein 3 S homeolog)
- m6pr.S (mannose-6-phosphate receptor (cation dependent) S homeolog)

GO term: lysosomal transport
The directed movement of substances into, out of or within a lysosome.
Identifier: GO:0007041
Parent terms: is a vacuolar transport
Child terms with annotated genes: protein targeting to lysosome (2); endosome to lysosome transport (5)
